# hereditary spastic paraplegia 47

Organism: Danio rerio
Source: Alliance of Genome Resources disease annotations
Evidence codes: IEA electronic annotation; TAS traceable author statement

A hereditary spastic paraplegia that has material basis in mutation in the AP4B1 gene on chromosome 1p13.

Associated genes (1):
- ap4b1 (adaptor related protein complex 4 subunit beta 1): implicated via orthology, IEA based on AP4B1 (Hsa) | implicated, TAS (zf4278) PMID:40267240

Identifier: DOID:0110799
Synonyms: AP4-RELATED INTELLECTUAL DISABILITY AND SPASTIC PARAPLEGIA; autosomal recessive spastic paraplegia 47; CPSQ5; spastic quadriplegic cerebral palsy 5; SPG47
Parent terms: is a autosomal recessive disease; is a spastic quadriplegic cerebral palsy; is a hereditary spastic paraplegia
